Organism: Homo sapiens
Source: Enrichr library Elsevier Pathway Collection
Set type: genes taking part in a curated pathway
Resource: http://www.transgene.ru/disease-pathways/

Genes (54):
- MAP2K1 (mitogen-activated protein kinase kinase 1)
- FOS (Fos proto-oncogene, AP-1 transcription factor subunit)
- RELA (RELA proto-oncogene, NF-kB subunit)
- ITPR1 (inositol 1,4,5-trisphosphate receptor type 1)
- CCND1 (cyclin D1)
- FBXW7 (F-box and WD repeat domain containing 7)
- HPV16-E7
- CDKN1A (cyclin dependent kinase inhibitor 1A)
- E2F2 (E2F transcription factor 2)
- E2F1 (E2F transcription factor 1)
- MAPK1 (mitogen-activated protein kinase 1)
- TFDP1 (transcription factor Dp-1)
- CDKN1B (cyclin dependent kinase inhibitor 1B)
- JUN (Jun proto-oncogene, AP-1 transcription factor subunit)
- CUL2 (cullin 2)
- JAK2 (Janus kinase 2)
- E2F3 (E2F transcription factor 3)
- CDK2 (cyclin dependent kinase 2)
- RASGRF1 (Ras protein specific guanine nucleotide releasing factor 1)
- MNAT1 (MNAT1 component of CDK activating kinase)
- CDKN1C (cyclin dependent kinase inhibitor 1C)
- CDKN2B (cyclin dependent kinase inhibitor 2B)
- CDK4 (cyclin dependent kinase 4)
- DHTKD1 (dehydrogenase E1 and transketolase domain containing 1)
- SHC1 (SHC adaptor protein 1)
- EP300 (EP300 lysine acetyltransferase)
- AREG (amphiregulin)
- PLCG1 (phospholipase C gamma 1)
- CCNH (cyclin H)
- RAF1 (Raf-1 proto-oncogene, serine/threonine kinase)
- CCNE1 (cyclin E1)
- PTK2 (protein tyrosine kinase 2)
- large T antigen
- CDK7 (cyclin dependent kinase 7)
- CCNE2 (cyclin E2)
- SRC (SRC proto-oncogene, non-receptor tyrosine kinase)
- STAT1 (signal transducer and activator of transcription 1)
- ATF2 (activating transcription factor 2)
- AKT1 (AKT serine/threonine kinase 1)
- CDKN2A (cyclin dependent kinase inhibitor 2A)
- CCNA2 (cyclin A2)
- CDK6 (cyclin dependent kinase 6)
- SP1 (Sp1 transcription factor)
- ORF72
- CCNA1 (cyclin A1)
- EGF (epidermal growth factor)
- EGFR (epidermal growth factor receptor)
- CDKN2C (cyclin dependent kinase inhibitor 2C)
- KLF6 (KLF transcription factor 6)
- TGFA (transforming growth factor alpha)
- GSK3B (glycogen synthase kinase 3 beta)
- AATF (apoptosis antagonizing transcription factor)
- RB1 (RB transcriptional corepressor 1)
- PDPK1 (3-phosphoinositide dependent protein kinase 1)

Set: G0/G1 Cell Cycle Phase Transition Activation in Cancer
